Organism: Mus musculus
Source: Gene Ontology annotations
Aspect: cellular component
Evidence codes: IBA biological aspect of ancestor; IDA direct assay; IEA electronic annotation; ISO sequence orthology; ISS sequence or structural similarity

Genes annotated directly (26):
- Cog3 (component of oligomeric golgi complex 3): located in, IEA
- Bcl9 (B cell CLL/lymphoma 9): located in, IDA PMID:24239381; IEA; ISO PMID:23386608
- Trip11 (thyroid hormone receptor interactor 11): located in, IDA (part of spermatid) PMID:21337470
- Golga2 (golgin A2): is active in, IBA | located in, IDA PMID:11784862; IDA PMID:14728599; IDA PMID:16399995; IDA PMID:19956733; 12 more
- Retreg1 (reticulophagy regulator 1): located in, IDA PMID:19838196
- Ubxn2a (UBX domain protein 2A): located in, IDA PMID:19474315
- Pcnt (pericentrin (kendrin)): located in, IDA (part of skeletal muscle) PMID:24145165
- Yipf6 (Yip1 domain family, member 6): located in, IDA PMID:22802641
- Pik3r1 (phosphoinositide-3-kinase regulatory subunit 1): located in, IDA PMID:25217619
- Kdelr2 (KDEL (Lys-Asp-Glu-Leu) endoplasmic reticulum protein retention receptor 2): is active in, IBA | located in, ISO PMID:19474315
- Azin2 (antizyme inhibitor 2): located in, IDA PMID:19449338
- Tmed10 (transmembrane p24 trafficking protein 10): located in, ISO; ISS PMID:17101722
- Map6d1 (MAP6 domain containing 1): is active in, IBA | located in, IDA PMID:16837464
- Sec23ip (Sec23 interacting protein): located in, IDA (part of spermatocyte) PMID:21640725
- Man2a1 (mannosidase 2, alpha 1): located in, IDA PMID:22841714
- Rab3gap1 (RAB3 GTPase activating protein subunit 1): located in, ISS; ISO
- Akap9 (A kinase anchor protein 9): is active in, IBA | located in, ISO
- Limk2 (LIM domain kinase 2): located in, IDA PMID:16399995
- Rab29 (RAB29, member RAS oncogene family): located in, ISO
- Lrpap1 (low density lipoprotein receptor-related protein associated protein 1): is active in, IBA | located in, ISS; IEA; ISO
- Slc35h1 (solute carrier family 35 member H1): is active in, IBA | located in, IEA; ISO PMID:20837470
- Yipf7 (Yip1 domain family, member 7): located in, IDA (part of muscle cell) PMID:25208654
- Bet1 (Bet1 golgi vesicular membrane trafficking protein): located in, ISO | part of, ISS
- Golgb1 (golgin B1): is active in, IBA | located in, IDA (part of fibroblast) PMID:21795745
- Kdelr1 (KDEL (Lys-Asp-Glu-Leu) endoplasmic reticulum protein retention receptor 1): is active in, IBA | located in, IDA PMID:21187406; ISO PMID:19474315
- Gosr1 (golgi SNAP receptor complex member 1): located in, IEA

Genes annotated directly: is active in, IBA (4):
- Kdelr3 (KDEL (Lys-Asp-Glu-Leu) endoplasmic reticulum protein retention receptor 3)
- Map6 (microtubule-associated protein 6)
- Trappc6a (trafficking protein particle complex 6A)
- Trappc6b (trafficking protein particle complex 6B)

Genes annotated directly: located in, IEA; ISO (6):
- Rer1 (retention in endoplasmic reticulum sorting receptor 1)
- Hook3 (hook microtubule tethering protein 3)
- Gbf1 (golgi-specific brefeldin A-resistance factor 1)
- Scfd1 (Sec1 family domain containing 1)
- Ift20 (intraflagellar transport 20)
- Golga5 (golgin A5)

Genes annotated directly: located in, ISS; IEA; ISO (6):
Angel1, B3gat3, Fktn, Rab30, Scyl1, Tmed5

Further genes annotated to more specific terms (24):
Atp2c1, Bok, Gpr108, H2-D1, H2-K1, H2-L, H2-Q1, H2-Q10, H2-Q2, H2-Q4, H2-Q6, H2-Q7, H2-Q8, H2-T23, Phtf1, Plekha8, Pmel, Rab18, Rab43, Rnf183, Tmem165, Trappc3, Trappc3l, Vps13b

GO term: cis-Golgi network
The network of interconnected tubular and cisternal structures located at the convex side of the Golgi apparatus, which abuts the endoplasmic reticulum.
Identifier: GO:0005801
Synonyms: cis Golgi network
Parent terms: is a intracellular membrane-bounded organelle; part of Golgi apparatus
Child terms with annotated genes: cis-Golgi network membrane (25)
